Organism: Drosophila melanogaster
Source: Gene Ontology annotations
Aspect: cellular component
Evidence codes: IBA biological aspect of ancestor; IDA direct assay; IEA electronic annotation; ISS sequence or structural similarity

Genes annotated directly (3):
- Xrcc2 (X-ray repair cross complementing 2): is active in, IBA | located in, IEA
- dup (double parked): located in, IDA PMID:12403810
- Rev1 (DNA polymerase Rev1): located in, ISS

Genes annotated directly: is active in, IBA (4):
CG11986, PolH, Rad51D, spn-B

Further genes annotated to more specific terms (27):
- CG10336 (uncharacterized protein)
- CG14803 (uncharacterized protein)
- CG7457 (uncharacterized protein)
- CG8142 (uncharacterized protein)
- Ctf4 (Chromosome transmission fidelity 4)
- Gnf1 (Germ line transcription factor 1)
- Marcal1 (Marcal1)
- Mcm10 (Minichromosome maintenance 10)
- mus81 (mus81)
- PCNA (Proliferating cell nuclear antigen)
- PolA1 (DNA polymerase alpha subunit 1)
- PolA2 (DNA polymerase alpha subunit 2)
- PolD1 (DNA polymerase delta subunit 1)
- PolD2 (DNA polymerase delta subunit 2)
- PolD3 (DNA polymerase delta subunit 3)
- Prim1 (DNA primase subunit 1)
- Prim2 (DNA primase subunit 2)
- RfC3
- RfC38
- RfC4
- Rif1 (Rap1 interacting factor 1)
- RPA1
- RPA2
- RPA3
- SuUR (Suppressor of Under-Replication)
- tim (timeless)
- timeout (timeout)

GO term: replication fork
The Y-shaped region of a replicating DNA molecule, resulting from the separation of the DNA strands and in which the synthesis of new strands takes place. Also includes associated protein complexes.
Identifier: GO:0005657
Parent terms: is a cellular anatomical structure; part of chromosome
Child terms with annotated genes: DNA replication factor C complex (5); replisome (10); nuclear replication fork (22)
